# transcytosis (GO:0045056)

Organism: Mus musculus
Source: miEAA, GO Annotations indirect mature

microRNAs (17):
- mmu-let-7b-5p
- mmu-miR-133a-3p
- mmu-miR-15a-5p
- mmu-miR-1a-3p
- mmu-miR-223-3p
- mmu-miR-296-3p
- mmu-miR-298-5p
- mmu-miR-30e-5p
- mmu-miR-324-3p
- mmu-miR-34b-5p
- mmu-miR-466d-5p
- mmu-miR-466i-5p
- mmu-miR-466k
- mmu-miR-466l-5p
- mmu-miR-503-5p
- mmu-miR-758-3p
- mmu-miR-7b-5p
